Organism: Homo sapiens
Source: miEAA, miRPathDB GO Biological process mature

microRNAs (3):
hsa-miR-33a-5p, hsa-miR-21-5p, hsa-miR-126-3p

microRNA set: positive regulation of lipid catabolic process
